Organism: Homo sapiens
Source: Harmonizome dataset GO Biological Process Annotations
Set type: biological process
Association: gene-biological process associations from curated gene annotations
Measurement: association by literature curation

Genes (425):
ABL1 ACSL1 ADAM17 ADAM8 ADIPOQ ADORA2B ADRA2A ADRA2B ADRA2C AGT AIDA AJUBA AKT1 ALK ALS2 APC APOE ATP2B4 AVPI1 AXIN1 BCCIP BIRC7 BLM BMP2 BMP4
BMP7 C1QTNF2 C5 C5AR1 CAB39 CAMK1 CARD10 CARD14 CASP3 CAV1 CAV3 CBLC CCL19 CCNA1 CCNA2 CCNB1 CCNB2 CCNB3 CCNC CCND1 CCND2 CCND3 CCNE2 CCNG1 CCNH
CCNK CCNL1 CCNL2 CCNQ CCNT1 CCNT2 CCNY CCNYL1 CD24 CD300A CD40 CD74 CD81 CDC25A CDC25C CDC37 CDC6 CDK1 CDK12 CDK5R1 CDK5R2 CDK5RAP1 CDK5RAP3 CDK7 CDKN1A
CDKN1B CDKN1C CDKN2A CDKN2B CDKN2C CDKN2D CDKN3 CEBPA CEMIP CHI3L1 CHORDC1 CIB1 CKS1B CKS2 CNPPD1 COPS8 CRIPTO CSF1R CSK CSPG4 CXCR4 DAB2 DAB2IP DAXX DBNL
DIRAS1 DIRAS2 DIRAS3 DNAJA1 DRD4 DUSP1 DUSP10 DUSP14 DUSP16 DUSP18 DUSP19 DUSP2 DUSP21 DUSP22 DUSP3 DUSP4 DUSP5 DUSP6 DUSP7 DUSP8 DUSP9 DVL2 DVL3 EDN1 EDN3
EFNA1 EGF EGFR ELANE EPGN EPHA4 ERBB2 ERCC6 EREG ERP29 EZH2 FBXO7 FCER1A FGF1 FGF10 FGF16 FGF18 FGF2 FGFR1 FLT1 FLT3 FPR1 FRS2 FZD10 FZD4
FZD5 FZD8 GAB1 GADD45A GADD45B GADD45G GBA1 GH1 GHR GHRL GNG3 GPS1 GPS2 GRM1 GRM4 GRM5 GSK3B GSTP1 GTF2H1 GTPBP4 HACD3 HERC5 HEXIM1 HEXIM2 HGF
HGS HHEX HIPK3 HMGCR HRAS HSP90AB1 HSPA2 HSPB1 HTR2A HTR2B HYAL2 IGF2 IKBKG IL1B IL1RN ILK INCA1 INPP5K INSR IQGAP1 IQGAP3 IRAK1 IRAK2 IRAK3 ITGA1
KAT2B KIT KITLG KRAS LATS1 LATS2 LAX1 LPAR1 LPAR2 LPAR3 LRP5 LRP6 LRRK2 LTF LYN MACROH2A1 MADD MAGED1 MAGI3 MALT1 MAP2K1 MAP2K2 MAP2K3 MAP2K4 MAP2K5
MAP2K6 MAP2K7 MAP3K1 MAP3K10 MAP3K11 MAP3K14 MAP3K2 MAP3K20 MAP3K21 MAP3K3 MAP3K4 MAP3K5 MAP3K6 MAP3K7 MAP3K9 MAP4K1 MAP4K2 MAP4K5 MAPK1 MAPK10 MAPK11 MAPK14 MAPK3 MAPK8IP1 MAPK8IP3
MAPKAPK2 MAPKAPK3 MAPKAPK5 MAPRE3 MAS1 MBIP MDFI MDFIC MEF2C MEN1 MET MIF MNAT1 MOS MST1R MUC20 MUL1 MYOCD NEK1 NEK10 NF1 NOD1 NOD2 NOX4 NPFFR2
NR2F2 NTF3 NTRK3 NUP62 P2RX7 PAK1 PAK3 PAQR3 PARP16 PDCD10 PDCD4 PDE5A PDE6G PDE6H PDGFA PDGFB PDGFRB PIK3CB PIK3CG PIK3R5 PIK3R6 PKD1 PKD2 PKIA PKIB
PKIG PKMYT1 PKN1 PLA2G1B PLCE1 PLK1 PPEF2 PPP2CA PPP2R1A PRKAA1 PRKAG2 PRKAR1A PRKAR1B PRKAR2A PRKAR2B PRKCA PRKCD PROK1 PROK2 PROX1 PSEN1 PSMD10 PSRC1 PTEN PTK2B
PTPN1 PTPN11 PTPN6 PTPRJ PXN PYCARD RALB RAPGEF2 RASGRP1 RGCC RGS14 RGS2 RGS3 RGS4 RIPK1 RIPK2 RPS27A RPTOR S100A12 S1PR2 SAA1 SASH1 SBK2 SERPINB3 SERTAD1
SESN2 SFN SFRP1 SFRP2 SFRP5 SHC1 SHC2 SIRT1 SLC27A1 SMPD1 SNCA SNF8 SOD1 SORL1 SPAG9 SPDYA SPRED1 SPRED2 SPRED3 SPRY1 SPRY2 SPRY4 SRC STIL STK3
STK38 STK4 STRADA SYK TAB1 TAB2 TAB3 TAOK3 TENM1 TFAP4 TGFA TGFB1 TGFB3 THBS1 TLR3 TLR4 TLR6 TLR9 TNF TNFAIP3 TNFRSF10A TNFRSF10B TNFRSF11A TNFSF11 TNFSF15
TNXB TP73 TPD52L1 TRAF2 TRAF4 TRAF6 TRAF7 TRIB1 TRIB2 TRIB3 TSC2 TSG101 UBA52 UBB UBC UCHL1 VANGL2 VEGFA WEE2 WNT5A WNT7B YWHAG ZEB2 ZFP91 ZNF675

Set: regulation of protein serine/threonine kinase activity
Any process that modulates the rate, frequency, or extent of protein serine/threonine kinase activity. (Gene Ontology, GO_0071900)
Link: http://amigo.geneontology.org/amigo/term/GO:0071900
